# AAUGUUU

Organism: Mus musculus
Source: miEAA, miRBase Seed family mature

microRNAs (1):
mmu-miR-33-3p
